DDX3X
Homo sapiens, miEAA, NPInter mature

microRNAs (398):
hsa-miR-1-3p, hsa-miR-101-3p, hsa-miR-103a-2-5p, hsa-miR-105-3p, hsa-miR-106a-3p, hsa-miR-106b-3p, hsa-miR-107, hsa-miR-10a-3p, hsa-miR-10b-3p, hsa-miR-1178-3p, hsa-miR-1183, hsa-miR-1197, hsa-miR-1202, hsa-miR-1207-3p, hsa-miR-1208, hsa-miR-1226-3p, hsa-miR-1227-3p, hsa-miR-1228-3p, hsa-miR-1236-3p, hsa-miR-1237-3p, hsa-miR-1238-3p, hsa-miR-124-3p, hsa-miR-1246, hsa-miR-1255a, hsa-miR-1255b-5p,
hsa-miR-1256, hsa-miR-1257, hsa-miR-126-3p, hsa-miR-1260a, hsa-miR-1264, hsa-miR-127-3p, hsa-miR-1271-5p, hsa-miR-1278, hsa-miR-1283, hsa-miR-1297, hsa-miR-1299, hsa-miR-130a-3p, hsa-miR-130b-3p, hsa-miR-1322, hsa-miR-1323, hsa-miR-133a-3p, hsa-miR-133b, hsa-miR-135a-5p, hsa-miR-135b-3p, hsa-miR-137-3p, hsa-miR-138-2-3p, hsa-miR-139-3p, hsa-miR-140-3p, hsa-miR-141-3p, hsa-miR-143-3p,
hsa-miR-144-3p, hsa-miR-145-3p, hsa-miR-146a-3p, hsa-miR-146b-3p, hsa-miR-146b-5p, hsa-miR-147a, hsa-miR-147b-3p, hsa-miR-148a-3p, hsa-miR-148b-3p, hsa-miR-149-3p, hsa-miR-150-3p, hsa-miR-154-3p, hsa-miR-155-3p, hsa-miR-15a-3p, hsa-miR-15b-3p, hsa-miR-16-1-3p, hsa-miR-16-2-3p, hsa-miR-17-3p, hsa-miR-181a-2-3p, hsa-miR-181a-3p, hsa-miR-181b-5p, hsa-miR-181c-3p, hsa-miR-181d-5p, hsa-miR-182-3p, hsa-miR-186-3p,
hsa-miR-187-3p, hsa-miR-188-3p, hsa-miR-1909-3p, hsa-miR-1910-5p, hsa-miR-1911-3p, hsa-miR-192-3p, hsa-miR-194-3p, hsa-miR-195-3p, hsa-miR-1972, hsa-miR-198, hsa-miR-199a-3p, hsa-miR-199b-3p, hsa-miR-19a-3p, hsa-miR-19b-1-5p, hsa-miR-203a-3p, hsa-miR-204-5p, hsa-miR-205-3p, hsa-miR-2052, hsa-miR-2054, hsa-miR-206, hsa-miR-20a-3p, hsa-miR-20b-3p, hsa-miR-2115-3p, hsa-miR-2116-3p, hsa-miR-22-3p,
hsa-miR-222-3p, hsa-miR-223-3p, hsa-miR-224-3p, hsa-miR-2278, hsa-miR-23a-3p, hsa-miR-23b-3p, hsa-miR-23c, hsa-miR-24-2-5p, hsa-miR-26a-1-3p, hsa-miR-26a-2-3p, hsa-miR-26b-3p, hsa-miR-27a-3p, hsa-miR-29a-3p, hsa-miR-29b-2-5p, hsa-miR-301a-3p, hsa-miR-301b-3p, hsa-miR-302a-3p, hsa-miR-302b-3p, hsa-miR-302c-3p, hsa-miR-302d-3p, hsa-miR-302e, hsa-miR-302f, hsa-miR-3065-3p, hsa-miR-30a-3p, hsa-miR-30b-3p,
hsa-miR-30c-1-3p, hsa-miR-30d-3p, hsa-miR-30e-3p, hsa-miR-31-3p, hsa-miR-3120-3p, hsa-miR-3121-3p, hsa-miR-3123, hsa-miR-3125, hsa-miR-3130-3p, hsa-miR-3133, hsa-miR-3138, hsa-miR-3140-3p, hsa-miR-3143, hsa-miR-3145-3p, hsa-miR-3147, hsa-miR-3155a, hsa-miR-3156-5p, hsa-miR-3159, hsa-miR-3161, hsa-miR-3163, hsa-miR-3164, hsa-miR-3169, hsa-miR-3171, hsa-miR-3174, hsa-miR-3180-3p,
hsa-miR-3185, hsa-miR-3187-3p, hsa-miR-3188, hsa-miR-3192-5p, hsa-miR-32-3p, hsa-miR-320a-3p, hsa-miR-320b, hsa-miR-320c, hsa-miR-320d, hsa-miR-320e, hsa-miR-323a-3p, hsa-miR-323b-3p, hsa-miR-330-3p, hsa-miR-331-3p, hsa-miR-337-3p, hsa-miR-338-3p, hsa-miR-339-3p, hsa-miR-33a-3p, hsa-miR-33b-3p, hsa-miR-340-3p, hsa-miR-342-3p, hsa-miR-346, hsa-miR-34b-3p, hsa-miR-34c-3p, hsa-miR-361-3p,
hsa-miR-362-3p, hsa-miR-363-3p, hsa-miR-367-3p, hsa-miR-369-3p, hsa-miR-370-3p, hsa-miR-371a-3p, hsa-miR-372-3p, hsa-miR-373-3p, hsa-miR-374a-3p, hsa-miR-374b-3p, hsa-miR-374c-5p, hsa-miR-375-3p, hsa-miR-376a-5p, hsa-miR-376c-3p, hsa-miR-377-3p, hsa-miR-380-3p, hsa-miR-382-3p, hsa-miR-384, hsa-miR-409-3p, hsa-miR-410-3p, hsa-miR-411-3p, hsa-miR-421, hsa-miR-424-3p, hsa-miR-4251, hsa-miR-4252,
hsa-miR-4254, hsa-miR-4255, hsa-miR-4257, hsa-miR-4259, hsa-miR-4260, hsa-miR-4261, hsa-miR-4262, hsa-miR-4263, hsa-miR-4264, hsa-miR-4272, hsa-miR-4273, hsa-miR-4275, hsa-miR-4276, hsa-miR-4279, hsa-miR-4280, hsa-miR-4281, hsa-miR-4282, hsa-miR-4284, hsa-miR-4285, hsa-miR-4287, hsa-miR-4288, hsa-miR-4291, hsa-miR-4292, hsa-miR-4293, hsa-miR-4295,
hsa-miR-4299, hsa-miR-4304, hsa-miR-4305, hsa-miR-4307, hsa-miR-432-3p, hsa-miR-4323, hsa-miR-4325, hsa-miR-4326, hsa-miR-4327, hsa-miR-4328, hsa-miR-433-3p, hsa-miR-4465, hsa-miR-449b-3p, hsa-miR-450b-3p, hsa-miR-452-3p, hsa-miR-454-3p, hsa-miR-455-3p, hsa-miR-484, hsa-miR-485-3p, hsa-miR-487a-3p, hsa-miR-488-3p, hsa-miR-490-3p, hsa-miR-491-3p, hsa-miR-493-3p, hsa-miR-494-3p,
hsa-miR-495-3p, hsa-miR-497-3p, hsa-miR-499a-3p, hsa-miR-500a-3p, hsa-miR-503-5p, hsa-miR-505-3p, hsa-miR-506-3p, hsa-miR-507, hsa-miR-508-3p, hsa-miR-509-3p, hsa-miR-511-5p, hsa-miR-512-3p, hsa-miR-513a-3p, hsa-miR-513b-5p, hsa-miR-514a-3p, hsa-miR-514b-3p, hsa-miR-515-3p, hsa-miR-516b-3p, hsa-miR-517-5p, hsa-miR-518a-3p, hsa-miR-518d-3p, hsa-miR-518e-3p, hsa-miR-518f-3p, hsa-miR-519a-3p, hsa-miR-519b-3p,
hsa-miR-519c-3p, hsa-miR-519d-3p, hsa-miR-519e-3p, hsa-miR-520a-3p, hsa-miR-520b-3p, hsa-miR-520c-3p, hsa-miR-520d-3p, hsa-miR-520e-3p, hsa-miR-520g-3p, hsa-miR-520h, hsa-miR-521, hsa-miR-522-3p, hsa-miR-523-3p, hsa-miR-524-3p, hsa-miR-525-3p, hsa-miR-526a-5p, hsa-miR-526b-3p, hsa-miR-527, hsa-miR-532-3p, hsa-miR-543, hsa-miR-545-3p, hsa-miR-548a-3p, hsa-miR-548a-5p, hsa-miR-548b-3p, hsa-miR-548c-3p,
hsa-miR-548d-3p, hsa-miR-548e-3p, hsa-miR-548f-3p, hsa-miR-548h-5p, hsa-miR-548i, hsa-miR-548j-5p, hsa-miR-548k, hsa-miR-548l, hsa-miR-548n, hsa-miR-548o-3p, hsa-miR-548p, hsa-miR-548s, hsa-miR-548u, hsa-miR-548v, hsa-miR-548w, hsa-miR-548x-3p, hsa-miR-549a-3p, hsa-miR-551b-3p, hsa-miR-554, hsa-miR-556-3p, hsa-miR-557, hsa-miR-559, hsa-miR-562, hsa-miR-5688, hsa-miR-570-3p,
hsa-miR-571, hsa-miR-573, hsa-miR-575, hsa-miR-577, hsa-miR-578, hsa-miR-579-3p, hsa-miR-580-3p, hsa-miR-582-3p, hsa-miR-583, hsa-miR-587, hsa-miR-588, hsa-miR-589-3p, hsa-miR-590-3p, hsa-miR-592, hsa-miR-593-3p, hsa-miR-596, hsa-miR-600, hsa-miR-601, hsa-miR-603, hsa-miR-605-5p, hsa-miR-606, hsa-miR-607, hsa-miR-613, hsa-miR-616-3p, hsa-miR-617,
hsa-miR-618, hsa-miR-621, hsa-miR-623, hsa-miR-624-3p, hsa-miR-626, hsa-miR-628-3p, hsa-miR-629-3p, hsa-miR-633, hsa-miR-634, hsa-miR-640, hsa-miR-641, hsa-miR-642a-5p, hsa-miR-644a, hsa-miR-645, hsa-miR-646, hsa-miR-648, hsa-miR-649, hsa-miR-650, hsa-miR-653-5p, hsa-miR-655-3p, hsa-miR-656-3p, hsa-miR-658, hsa-miR-664a-3p, hsa-miR-670-3p, hsa-miR-6838-5p,
hsa-miR-7-1-3p, hsa-miR-7-2-3p, hsa-miR-708-3p, hsa-miR-7153-5p, hsa-miR-758-3p, hsa-miR-760, hsa-miR-767-3p, hsa-miR-769-3p, hsa-miR-875-3p, hsa-miR-877-3p, hsa-miR-885-3p, hsa-miR-889-3p, hsa-miR-890, hsa-miR-891b, hsa-miR-9-3p, hsa-miR-93-3p, hsa-miR-935, hsa-miR-941, hsa-miR-942-5p, hsa-miR-96-3p, hsa-miR-98-5p, hsa-miR-99a-3p, hsa-miR-99b-3p
